TERAZOSIN
Homo sapiens, Enrichr library DGIdb Drug Targets 2024

Set type: protein targets of a drug or compound
Resource: https://dgidb.org/

Genes (9):
ADRA1B ADRA1A CYP2C9 CYP2C19 CYP2D6 CYP1A2 HTT ADRA1D CYP3A4
